HSD11B1L (Homo sapiens): relations recorded in MSigDB transcription factor motif sets

HSD11B1L has its expression controlled by MYC; RFX1; STAT1; ZBTB14.